# Human & Whale

Organism: Homo sapiens
Source: Enrichr library Enrichr Users Contributed Lists 2020
Set type: gene lists contributed by users
Resource: https://maayanlab.cloud/Enrichr

Genes (23):
- AK4 (adenylate kinase 4)
- AK4P3 (adenylate kinase 4 pseudogene 3)
- ALDOC (aldolase, fructose-bisphosphate C)
- ANKRD37 (ankyrin repeat domain 37)
- BNIP3 (BCL2 interacting protein 3)
- DDIT4 (DNA damage inducible transcript 4)
- DDX41 (DEAD-box helicase 41)
- ENO1 (enolase 1)
- GAPDH (glyceraldehyde-3-phosphate dehydrogenase)
- GPI (glucose-6-phosphate isomerase)
- HSPB1 (heat shock protein family B (small) member 1)
- KDM3A (lysine demethylase 3A)
- LDHA (lactate dehydrogenase A)
- LONP1 (lon peptidase 1, mitochondrial)
- MPI (mannose phosphate isomerase)
- NARF (nuclear prelamin A recognition factor)
- P4HA1 (prolyl 4-hydroxylase subunit alpha 1)
- PGAM1 (phosphoglycerate mutase 1)
- PGAM4 (phosphoglycerate mutase family member 4)
- SLC2A1 (solute carrier family 2 member 1)
- SLC2A14 (solute carrier family 2 member 14)
- SLC2A3 (solute carrier family 2 member 3)
- VEGFA (vascular endothelial growth factor A)
